# protein phosphatase 4 complex

Organism: Candida albicans SC5314
Source: Gene Ontology annotations
Aspect: cellular component
Evidence codes: IBA biological aspect of ancestor

A protein serine/threonine phosphatase complex formed by the catalytic subunit of protein phosphatase 4 plus one or more regulatory subunits.

Genes annotated directly (2):
- PSY2 (Psy2p): part of, IBA
- PSY4: part of, IBA

Identifier: GO:0030289
Parent terms: is a protein serine/threonine phosphatase complex
